Signature: Leukemia_Vallat03_05genes
Species: Homo sapiens
Database: GeneSigDB
Description: Figure 1aa. Microarray data analysis showing relative up-regulated gene expression levels of the B-CLL subset resistant to irradiation-induced apoptosis. (A) Comparative data analyses and ratios between resistant (R) and sensitive (S) B-CLL samples both expressing p53wt from first (R1/S1) and from second (R2/S2) microarray analysis revealed that 5 transcripts were up-regulated (red boxes) in a constitutive manner in resistant B-CLL samples.
Tissue: Leukemia
Study organism: Human
Platform: affy_HuGeneFL
Source paper: PMID 12586635, Figure1aa1

Genes (5):
- HLA-DQA1 (major histocompatibility complex, class II, DQ alpha 1)
- JCHAIN (joining chain of multimeric IgA and IgM)
- MTMR6 (myotubularin related protein 6)
- NR4A1 (nuclear receptor subfamily 4 group A member 1)
- RPS4Y1 (ribosomal protein S4 Y-linked 1)
